# FLUORESCEIN

Organism: Homo sapiens
Source: Probes & Drugs

Targets (15):
- FTO (FTO alpha-ketoglutarate dependent dioxygenase): biochemical pActivity 5.46
- KMT2A (lysine methyltransferase 2A): biochemical pActivity 4.55
- SLC22A8 (solute carrier family 22 member 8): inhibitor
- ACE2 (angiotensin converting enzyme 2): biochemical pActivity 4.71
- BLM (BLM RecQ like helicase): biochemical pActivity 4.55
- IGKV2-30 (immunoglobulin kappa variable 2-30): other
- MEN1 (menin 1): biochemical pActivity 4.55
- SLC22A6 (solute carrier family 22 member 6): cellular pActivity 5.52
- PRMT1 (protein arginine methyltransferase 1): cellular pActivity 4.12
- MAPT (microtubule associated protein tau): biochemical pActivity 6.32
- SLC22A20P (solute carrier family 22 member 20, pseudogene): cellular pActivity 4.0
- RECQL (RecQ like helicase): biochemical pActivity 4.62
- HPGD (15-hydroxyprostaglandin dehydrogenase): biochemical pActivity 4.55
- CYP2C19 (cytochrome P450 family 2 subfamily C member 19): cellular pActivity 6.04
- HTT (huntingtin): biochemical pActivity 7.5
